CSRNP2 (cysteine and serine rich nuclear protein 2)
Homo sapiens, ChEA3 tissue library, circulatory

Content: genes co-expressed with the factor in samples of this tissue

Co-expressed genes (300):
SOX7 MYD88 ZNF618 GRIK4 ATXN1L PRDM4 NOL4L BRPF3 TRIM25 ACSM4 EIF4G1 GIT1 ELF4 RIPOR1 NR3C2 ZCCHC18 SH2B3 ZMYND8 PALM2AKAP2 ACR PEAR1 RRP1B HMGA1 RP11-456N14.6 TECTA
TDRD7 UBQLN4 PTBP1 DPP9 PPP1R18 FERMT3 EGFL7 DGCR8 CDK5R1 USP18 FBRS NOTCH1 NOP14 ACIN1 PRKD2 PARP12 REPIN1 BATF2 MSN RIGI ADAR GATAD2A STYK1 EPHA2 PRDM10
ALX1 EIF4G2 IFIH1 ZRSR2P1 ZC3H4 NPBWR1 HSD3B2 CDC42EP1 CCNB3 MIA-RAB4B SHISA5 GPR75 LRRC59 IFNA20P TRPM1 SAP130 IFIT3 OAS1 CMPK2 ARHGAP23 NHLH1 GDF15 DTX3L DENND4B FAM171A1
ZBTB49 SMTNL1 GABRR2 BCL6B TEKT1 PTPN23 PXN PKN1 SLC8A2 PKIA CD274 LRRC8A TAP2 ZNF697 CBL RSAD2 ARHGAP29 ZNF438 MERTK OAS2 DCLRE1CP1 OAS3 CNOT11 MX1 ESAM
ZBTB40 GLYR1 HELZ2 KHSRP CEACAM20 SRP68 IFIT1 MC5R OR7E115P CLEC9A RASA3 IFI6 POGK NCOA5 ATP2B3 SUPT6H TBC1D10B SMCR8 FBLIM1 RP11-33O4.2 AC255361.1 RPS20P23 HERC6 ZCCHC2 SEC14L1
SRMS IL4I1 LARP1 CRAMP1 ETV7 RTP4 ABCB11 BCAN CDH5 CYP1A1 TMEM121B PRMT2IP SQSTM1 LATS2 KDM2A ALKBH1 HGFAC SLC5A4 TRIM26 PLAGL2 DDX60L TGFBRAP1 TRIM14 IFIT5 AP3D1
LRIT3 PRRC2B RP11-113K21.3 ARL14 GPR4 IGF2BP1 FBXO39 RAD23BP3 LGALS9 CNP PML SMIM23 ZNF319 MARS2 MCM3AP HOXD1 SPMIP4 ZNF710 HHEX ULK4P3 RP11-177C12.1 OR2K2 DASS-161H22.6 GNAT1 CDC42BPB
SP110 ISG15 KDM4D TAP1 ENG RPTOR ZBTB39 EPSTI1 PARP10 KDR RP1-102E24.6 GOLGA8H SNAPC1 PRRC2A ERC2 CD207 LLNLR-304A6.2 SH2D4B GPR142 KLHL29 ZBED4 PARP9 CASC3 STRN4 WDFY4
HSD3B1 POLR3A VWA3A IP6K1 RRH MARK2 RP11-476C8.2 ERN1 BAZ2A MAP1S PYY2 XPO5 SHFL LUZP1 CANX NUP153 ZYX PLXNA2 IFI16 FRMD4A FUT7 SMTN RP11-1277A3.2 NCOR2 ZC3H3
CEP104 USP7 SERINC4 DDX60 ISL1 NXF5 YWHAG ARHGAP31 CCNJ KIFC3 ESM1 SLC35G2 NUP214 FKBP1A FAM194C GJB4 CICP16 EPHA8 ARL8A AC017079.3 SMG7 TET3 ARHGAP17 ROBO4 UNC5CL
PPRC1 HSD17B3 RELA LSG1 STX1A KDM2B RP11-108F13.2 TBKBP1 ZKSCAN2 OASL SH2D3C TTLL11 CEP170B SF1 SUPT20H CUZD1 GATA2 TRRAP KCNG3 SYNJ2 TNFRSF10B SLC17A9 CCNJL RAI14 TUBGCP3
TAS2R5 NUP98 IPPK SIN3B NECTIN2 CDV3 VPS37C SPNS2 IL33R TJP2 ZNF285BP NPLOC4 TTLL5 SLC6A13 CAPN15 ZNF592 IFFO2 TP53 MAPKBP1 SRCAP RALA DPYSL4 RP4-641G12.3 ODAD2 MTSS2
